CNOT1 (Homo sapiens): relations recorded in curated interaction databases

CNOT1 interacts with AATK (IntAct/BioGRID) [PMID 35384245]; ABCF1 (IntAct/BioGRID) [PMID 26496610]; ACE2 (BioGRID) [PMID 36057605]; ADGRG2 (HPRD) [PMID 15174051]; ADRA1B (HPRD) [PMID 15174051]; AFF4 (IntAct/BioGRID) [PMID 26496610]; AGA (HPRD) [PMID 15174051]; AGO2 (IntAct/BioGRID) [PMID 21981923, 28813667, 29395067]; AGR2 (BioGRID) [PMID 30575818]; AHSG (HPRD) [PMID 15174051]; ALB (IntAct/BioGRID/HPRD) [PMID 15174051]; AMPD3 (HPRD) [PMID 15174051]; ANKRD17 (BioGRID) [PMID 29395067]; ANKRD55 (BioGRID) [PMID 31620119]; ANXA2R (IntAct/BioGRID) [PMID 30833792]; AP1M1 (HPRD) [PMID 15174051]; AP4E1 (HPRD) [PMID 15174051]; APOA1 (HPRD) [PMID 15174051]; APOA2 (HPRD) [PMID 15174051]; APOA4 (HPRD) [PMID 15174051]; APOC1 (HPRD) [PMID 15174051]; APOC2 (HPRD) [PMID 15174051]; APOC3 (HPRD) [PMID 15174051]; APOE (HPRD) [PMID 15174051]; ATM (HPRD) [PMID 15174051].
CNOT1 interacts with ATRX (IntAct/BioGRID) [PMID 26496610]; AURKA (BioGRID) [PMID 32989298]; AURKAIP1 (IntAct/BioGRID) [PMID 26496610]; AURKB (IntAct/BioGRID) [PMID 32707033]; BAG5 (BioGRID) [PMID 32850835]; BAG6 (IntAct/BioGRID) [PMID 26496610]; BAP1 (BioGRID) [PMID 35446349]; BASP1 (BioGRID) [PMID 35831314]; BBC3 (HPRD) [PMID 15174051]; BCR (IntAct/BioGRID) [PMID 32707033]; BIRC3 (BioGRID) [PMID 30948266]; BLK (IntAct/BioGRID) [PMID 32707033]; BRCA1 (BioGRID) [PMID 26831064]; BTG2 (IntAct/BioGRID) [PMID 17353931]; BTG3 (IntAct/BioGRID) [PMID 26496610]; BTRC (BioGRID) [PMID 25900982]; C9orf78 (BioGRID) [PMID 35241646]; CABLES1 (HPRD) [PMID 15174051]; CALCOCO2 (BioGRID) [PMID 33545068]; CAMK4 (IntAct/BioGRID) [PMID 32707033]; CAMTA1 (HPRD) [PMID 15174051]; CAPRIN1 (BioGRID) [PMID 29395067]; CAPZA1 (IntAct/BioGRID) [PMID 26496610, 33961781, 34887419]; CAPZA2 (IntAct/BioGRID) [PMID 26186194, 26496610, 28514442, 33961781]; CAPZB (IntAct/BioGRID) [PMID 26496610, 33961781, 34887419, 35271311].
CNOT1 interacts with CCAR2 (BioGRID) [PMID 22863883]; CCDC8 (BioGRID) [PMID 24711643]; CCNF (BioGRID) [PMID 36114006]; CCT2 (BioGRID) [PMID 35831314]; CDC42 (BioGRID) [PMID 31478661]; CDC45 (HPRD) [PMID 15174051]; CDC5L (IntAct/BioGRID) [PMID 20467437]; CDCP1 (HPRD) [PMID 15174051]; CENPJ (IntAct/BioGRID) [PMID 26638075]; CEP135 (BioGRID) [PMID 34079125]; CEP152 (IntAct/BioGRID) [PMID 26638075]; CEP44 (HPRD) [PMID 15174051]; CEP85 (BioGRID) [PMID 29395067]; CFB (HPRD) [PMID 15174051]; CFD (HPRD) [PMID 15174051]; CFH (HPRD) [PMID 15174051]; CFTR (IntAct) [PMID 31324722, 36012204]; CHKB (HPRD) [PMID 15174051]; CLCA2 (HPRD) [PMID 15174051]; CNOT10 (IntAct/DIP/BioGRID) [PMID 11805826, 21984185, 26496610, 29395067, 33961781, 34887419 and 1 more]; CNOT11 (IntAct/BioGRID) [PMID 23232451, 26496610, 28514442, 29395067, 33961781, 34887419]; CNOT2 (IntAct/DIP/BioGRID/HPRD) [PMID 10637334, 11805826, 16778766, 21984185, 26496610, 27173435 and 3 more]; CNOT3 (IntAct/DIP/BioGRID/HPRD) [PMID 16778766, 21984185, 22939629, 26344197, 26496610, 29395067 and 3 more]; CNOT4 (IntAct/BioGRID/HPRD) [PMID 10637334, 11823428, 29802328, 30692204, 35831314]; CNOT6 (IntAct/DIP/BioGRID) [PMID 11805826, 17452450, 22977175, 26496610, 27173435, 34887419].
CNOT1 interacts with CNOT6L (IntAct/DIP/BioGRID) [PMID 17452450, 21984185, 22977175, 26496610, 29395067, 33961781 and 1 more]; CNOT7 (IntAct/DIP/BioGRID) [PMID 11805826, 21278420, 21984185, 22977175, 26186194, 26344197 and 5 more]; CNOT8 (IntAct/DIP/BioGRID/HPRD) [PMID 10637334, 11805826, 16778766, 17353931, 22977175, 26496610 and 1 more]; CNOT9 (IntAct/DIP/BioGRID) [PMID 11805826, 21984185, 22939629, 24768540, 26344197, 26496610 and 2 more]; CNTROB (IntAct/BioGRID) [PMID 26638075]; CPEB1 (IntAct/BioGRID) [PMID 35140242]; CPEB4 (BioGRID) [PMID 29395067]; CRB1 (HPRD) [PMID 15174051]; CROT (HPRD) [PMID 15174051]; CSDE1 (BioGRID) [PMID 29395067]; CSNK2A2 (IntAct/BioGRID) [PMID 32707033]; CST3 (HPRD) [PMID 15174051]; CT55 (BioGRID) [PMID 26186194]; CTIF (BioGRID) [PMID 29395067]; CTSL (HPRD) [PMID 15174051]; CTTN (BioGRID) [PMID 35271311]; CUL3 (BioGRID) [PMID 35563538]; CUL4A (BioGRID) [PMID 32235678]; DAZL (BioGRID) [PMID 29395067]; DCAF4 (BioGRID) [PMID 37689310]; DCD (HPRD) [PMID 15174051]; DCP1A (BioGRID) [PMID 29395067]; DDX3X (BioGRID) [PMID 29395067]; DDX6 (BioGRID) [PMID 24768540, 29395067]; DERL1 (HPRD) [PMID 15174051].
CNOT1 interacts with DGKG (HPRD) [PMID 15174051]; DICER1 (HPRD) [PMID 15174051]; DMD (HPRD) [PMID 15174051]; DPYSL2 (BioGRID) [PMID 35831314]; DYRK1A (BioGRID) [PMID 30773093]; EEF2K (IntAct/BioGRID) [PMID 32707033]; EGLN3 (IntAct/BioGRID) [PMID 26972000]; EIF4ENIF1 (BioGRID) [PMID 29395067]; ENTR1 (BioGRID) [PMID 29395067]; EPAS1 (BioGRID) [PMID 23275444]; ESR2 (BioGRID) [PMID 29509190]; EYA2 (IntAct/BioGRID) [PMID 27880917]; EZH2 (BioGRID) [PMID 27634302]; F2 (HPRD) [PMID 15174051]; F7 (HPRD) [PMID 15174051]; FAM120C (BioGRID) [PMID 29395067]; FAM193A (BioGRID) [PMID 29395067]; FANCD2OS (BioGRID) [PMID 33961781]; FBXO32 (BioGRID) [PMID 33462405]; FBXO7 (BioGRID) [PMID 27503909]; FBXW11 (BioGRID) [PMID 25332235, 25900982]; FGA (HPRD) [PMID 15174051]; FHL2 (IntAct/BioGRID) [PMID 26496610, 33961781, 34887419]; FN1 (IntAct/BioGRID/HPRD) [PMID 15174051, 19738201]; FRK (IntAct/BioGRID) [PMID 32707033].
CNOT1 interacts with FUBP3 (BioGRID) [PMID 29395067]; FXR2 (BioGRID) [PMID 29395067]; G3BP1 (BioGRID) [PMID 26777405, 29395067]; GABBR1 (HPRD) [PMID 15174051]; GADD45B (IntAct/BioGRID) [PMID 28514442, 33961781]; GARIN5B (HPRD) [PMID 15174051]; GARRE1 (BioGRID) [PMID 29395067]; GARS1 (BioGRID) [PMID 35831314]; GCN1 (HPRD) [PMID 15174051]; GFAP (HPRD) [PMID 15174051]; GJC2 (HPRD) [PMID 15174051]; GLI2 (IntAct/BioGRID) [PMID 35140242]; GLI3 (IntAct/BioGRID) [PMID 35140242]; GNB2 (BioGRID) [PMID 37689310]; GPBP1 (BioGRID) [PMID 29395067]; GPBP1L1 (IntAct/BioGRID) [PMID 26496610, 28514442, 29395067, 33961781]; GRAP2 (HPRD) [PMID 15174051]; GRB2 (IntAct/BioGRID) [PMID 19380743]; GRWD1 (BioGRID) [PMID 29991511]; GSN (HPRD) [PMID 15174051]; GTF2A1 (BioGRID) [PMID 17643375]; H4C1 (BioGRID) [PMID 27248496]; H4C11 (BioGRID) [PMID 27248496]; H4C12 (BioGRID) [PMID 27248496]; H4C13 (BioGRID) [PMID 27248496].
CNOT1 interacts with H4C14 (BioGRID) [PMID 27248496]; H4C15 (BioGRID) [PMID 27248496]; H4C16 (BioGRID) [PMID 27248496]; H4C2 (BioGRID) [PMID 27248496]; H4C3 (BioGRID) [PMID 27248496]; H4C4 (BioGRID) [PMID 27248496]; H4C5 (BioGRID) [PMID 27248496]; H4C6 (BioGRID) [PMID 27248496]; H4C8 (BioGRID) [PMID 27248496]; H4C9 (BioGRID) [PMID 27248496]; HELZ (BioGRID) [PMID 29395067]; HIF1AN (IntAct/BioGRID) [PMID 26972000]; HNRNPH1 (BioGRID) [PMID 35271311]; HNRNPL (BioGRID) [PMID 28611215]; HP (HPRD) [PMID 15174051]; HPX (HPRD) [PMID 15174051]; HSPA8 (BioGRID) [PMID 32687490]; IBTK (IntAct/BioGRID) [PMID 26496610]; IFI16 (BioGRID) [PMID 25693804]; IGDCC4 (HPRD) [PMID 15174051]; IGHG1 (HPRD) [PMID 15174051]; IGKC (HPRD) [PMID 15174051]; INTS5 (IntAct/BioGRID) [PMID 26496610]; ITGA2 (HPRD) [PMID 15174051]; ITGB5 (HPRD) [PMID 15174051].
CNOT1 interacts with ITIH1 (HPRD) [PMID 15174051]; IZUMO1 (IntAct/BioGRID) [PMID 28514442]; JARID2 (HPRD) [PMID 15174051]; JUN (IntAct) [PMID 25609649]; KCNMA1 (HPRD) [PMID 15174051]; KIF14 (BioGRID) [PMID 31586073]; KLK3 (HPRD) [PMID 15174051]; KRT1 (HPRD) [PMID 15174051]; KRT10 (HPRD) [PMID 15174051]; KRT13 (HPRD) [PMID 15174051]; KRT14 (HPRD) [PMID 15174051]; KRT16 (HPRD) [PMID 15174051]; KRT18 (BioGRID) [PMID 22863883, 34079125]; KRT5 (HPRD) [PMID 15174051]; KRT6A (HPRD) [PMID 15174051]; KRT6B (HPRD) [PMID 15174051]; KRT8 (BioGRID) [PMID 34079125]; KRT9 (HPRD) [PMID 15174051]; LARS1 (BioGRID) [PMID 35831314]; LAT (HPRD) [PMID 15174051]; LDB3 (HPRD) [PMID 15174051]; LGALS3BP (BioGRID) [PMID 30833792]; LGALS9 (BioGRID) [PMID 31995728]; LGR4 (BioGRID) [PMID 24639526]; LRRC31 (BioGRID) [PMID 33005030].
CNOT1 interacts with LRRC59 (BioGRID) [PMID 32788342]; LRRK2 (IntAct) [PMID 31046837]; LSM14A (BioGRID) [PMID 29395067]; LZTS2 (BioGRID) [PMID 29395067]; MAGEA9 (BioGRID) [PMID 33961781]; MAGEA9B (BioGRID) [PMID 33961781]; MAK (IntAct/BioGRID) [PMID 32707033]; MAP4K4 (BioGRID) [PMID 32640226]; MAPRE1 (BioGRID) [PMID 35271311]; MARF1 (BioGRID) [PMID 29395067]; MED14 (BioGRID) [PMID 28813667]; MED4 (IntAct/BioGRID) [PMID 25281560]; MEX3A (BioGRID) [PMID 36112059]; MEX3B (BioGRID) [PMID 29395067]; MEX3C (BioGRID) [PMID 26471122]; MIA2 (HPRD) [PMID 15174051]; MIB1 (BioGRID) [PMID 31462741]; MINK1 (IntAct/BioGRID) [PMID 32707033, 33961781]; MKRN2 (BioGRID) [PMID 29395067]; MMP7 (IntAct/BioGRID) [PMID 26186194, 28514442, 33961781]; MOV10 (BioGRID) [PMID 29395067]; MYL4 (HPRD) [PMID 15174051]; MYO10 (BioGRID) [PMID 36861887]; NANOS1 (BioGRID) [PMID 24736845, 33961781]; NANOS2 (IntAct/BioGRID) [PMID 24736845, 28514442, 33961781].
CNOT1 interacts with NANOS3 (BioGRID) [PMID 24736845]; NCOA3 (HPRD) [PMID 15174051]; NINL (IntAct/BioGRID) [PMID 26638075, 28718761]; NLRC4 (HPRD) [PMID 15174051]; NOTCH1 (IntAct/BioGRID) [PMID 23022380]; NPHS1 (HPRD) [PMID 15174051]; NR3C1 (BioGRID) [PMID 31182584]; NTRK1 (BioGRID) [PMID 25921289]; NUFIP2 (BioGRID) [PMID 29395067]; NUP155 (BioGRID) [PMID 34079125]; NUP35 (BioGRID) [PMID 32344865]; NUP42 (IntAct/BioGRID) [PMID 26496610]; NUP43 (BioGRID) [PMID 26912792]; OBI1 (IntAct/BioGRID) [PMID 24778252, 26496610, 29395067, 34887419]; OBSL1 (HPRD) [PMID 15174051]; OR2T6 (HPRD) [PMID 15174051]; OR3A2 (HPRD) [PMID 15174051]; OR8D2 (HPRD) [PMID 15174051]; PABPC1 (BioGRID) [PMID 29395067]; PABPN1L (BioGRID) [PMID 33961781]; PAIP1 (BioGRID) [PMID 29395067]; PAIP2 (BioGRID) [PMID 29395067]; PAK6 (IntAct/BioGRID) [PMID 32707033]; PALB2 (HPRD) [PMID 15174051]; PAN2 (DIP) [PMID 21984185].
CNOT1 interacts with PATL1 (IntAct/BioGRID) [PMID 20584987, 29395067]; PCDH1 (HPRD) [PMID 15174051]; PCED1B (HPRD) [PMID 15174051]; PDE4B (HPRD) [PMID 15174051]; PDK4 (IntAct/BioGRID) [PMID 32707033]; PDZRN4 (HPRD) [PMID 15174051]; PEG3 (HPRD) [PMID 15174051]; PEX14 (IntAct/BioGRID) [PMID 21525035]; PF4V1 (HPRD) [PMID 15174051]; PFN1 (BioGRID) [PMID 34079125]; PI4K2A (IntAct/BioGRID) [PMID 26496610]; PLA2G4F (HPRD) [PMID 15174051]; PLAG1 (HPRD) [PMID 15174051]; PLEKHA4 (BioGRID) [PMID 31091453]; POLR1C (BioGRID) [PMID 22863883]; POLR2A (BioGRID) [PMID 29802328]; POU6F2 (HPRD) [PMID 15174051]; PPARG (HPRD) [PMID 16778766]; PPBP (HPRD) [PMID 15174051]; PPP6R1 (IntAct/BioGRID) [PMID 24255178]; PRG4 (HPRD) [PMID 15174051]; PRKAG3 (IntAct/BioGRID) [PMID 32707033]; PRKN (BioGRID) [PMID 35256949]; PRRC2A (BioGRID) [PMID 29395067]; PRRC2B (BioGRID) [PMID 29395067].
CNOT1 interacts with PRSS3 (HPRD) [PMID 15174051]; PUM1 (BioGRID) [PMID 29395067]; PXN (BioGRID) [PMID 34079125]; QTRT2 (HPRD) [PMID 15174051]; R3HDM2 (BioGRID) [PMID 29395067]; RAF1 (BioGRID) [PMID 36244648]; RANBP2 (HPRD) [PMID 15174051]; RANBP3 (HPRD) [PMID 15174051]; RARA (HPRD) [PMID 16778766]; RAVER1 (IntAct/BioGRID) [PMID 26496610, 34887419]; RBMS1 (BioGRID) [PMID 29395067]; RBX1 (BioGRID) [PMID 35831314]; RC3H1 (BioGRID) [PMID 23663784, 26170170, 29395067, 30209976, 31636267, 32460013]; RC3H2 (BioGRID) [PMID 23663784, 30209976]; REEP5 (IntAct/BioGRID) [PMID 26496610]; RESF1 (HPRD) [PMID 15174051]; RIBC1 (IntAct/BioGRID) [PMID 28514442, 33961781]; RIGI (BioGRID) [PMID 32513696]; RIPK2 (IntAct/BioGRID) [PMID 32707033]; RLF (HPRD) [PMID 15174051]; RMND5A (BioGRID) [PMID 29911972]; RNF123 (BioGRID) [PMID 29676528]; RNF214 (BioGRID) [PMID 29395067]; RNF4 (BioGRID) [PMID 29180619]; RNF43 (BioGRID) [PMID 34702444].
CNOT1 interacts with RPL7 (BioGRID) [PMID 34887419]; RPN2 (BioGRID) [PMID 36168628]; RPS20 (BioGRID) [PMID 34079125]; RPS27 (IntAct/BioGRID) [PMID 26496610]; RPS6KA5 (IntAct/BioGRID) [PMID 32707033]; RPTOR (BioGRID) [PMID 25940091]; RXRA (IntAct/BioGRID/HPRD) [PMID 16778766]; RYR2 (HPRD) [PMID 15174051]; SACS (HPRD) [PMID 15174051]; SAMD4A (IntAct) [PMID 36931259]; SAMD4B (BioGRID) [PMID 29395067]; SCAF1 (HPRD) [PMID 15174051]; SCGN (BioGRID) [PMID 33961781]; SCN2B (BioGRID) [PMID 26186194]; SCN5A (HPRD) [PMID 15174051]; SCYL1 (IntAct/BioGRID) [PMID 32707033]; SDCBP (IntAct/BioGRID) [PMID 26496610]; SEC61B (HPRD) [PMID 15174051]; SEMA6C (HPRD) [PMID 15174051]; SERBP1 (BioGRID) [PMID 34079125]; SERPING1 (HPRD) [PMID 15174051]; SETX (HPRD) [PMID 15174051]; SGO2 (HPRD) [PMID 15174051]; SH3BP5 (HPRD) [PMID 15174051]; SIK3 (IntAct/BioGRID) [PMID 32707033].
CNOT1 interacts with SIRT7 (BioGRID) [PMID 22586326]; SLA2 (HPRD) [PMID 15174051]; SLC1A5 (HPRD) [PMID 15174051]; SLC25A13 (HPRD) [PMID 15174051]; SLC9A8 (HPRD) [PMID 15174051]; SMAP2 (BioGRID) [PMID 29395067]; SMG6 (BioGRID) [PMID 29395067]; SMG7 (BioGRID) [PMID 29395067]; SND1 (IntAct/BioGRID) [PMID 26496610]; SNW1 (IntAct/BioGRID) [PMID 20467437]; SORBS3 (HPRD) [PMID 15174051]; SOX2 (BioGRID) [PMID 34732716]; SPAST (HPRD) [PMID 15174051]; SPATA31A7 (HPRD) [PMID 15174051]; SQSTM1 (BioGRID) [PMID 34079125]; SSX2IP (IntAct/BioGRID) [PMID 26638075]; ST13 (HPRD) [PMID 15174051]; STAU1 (BioGRID) [PMID 29395067, 30948266, 36232890]; STIL (BioGRID) [PMID 34079125]; STIP1 (BioGRID) [PMID 33239621]; STK40 (BioGRID) [PMID 28089446]; SUZ12 (BioGRID) [PMID 27634302]; SYNE3 (BioGRID) [PMID 34079125]; TANK (IntAct/BioGRID) [PMID 30561431]; TDRD3 (BioGRID) [PMID 29395067].
CNOT1 interacts with TEAD3 (IntAct/BioGRID) [PMID 35140242]; TEX13A (IntAct/BioGRID) [PMID 28514442, 33961781]; THRAP3 (HPRD) [PMID 15174051]; THRB (IntAct/HPRD) [PMID 16778766]; TIAM1 (HPRD) [PMID 15174051]; TIPARP (BioGRID) [PMID 35439318]; TLN2 (HPRD) [PMID 15174051]; TMEM115 (HPRD) [PMID 15174051]; TMEM131 (BioGRID) [PMID 33961781]; TNKS1BP1 (IntAct/BioGRID) [PMID 26496610, 33787085, 34887419, 35831314]; TNRC6A (IntAct/BioGRID) [PMID 21981923, 21984185, 23172285, 24768540, 28813667, 29395067]; TNRC6B (IntAct/BioGRID) [PMID 21981923, 29395067]; TNRC6C (IntAct/DIP/BioGRID) [PMID 21981923, 21984184, 21984185, 23463101, 29395067]; TOB1 (IntAct/BioGRID) [PMID 18377426, 26496610, 28514442, 33961781]; TOB2 (IntAct/BioGRID) [PMID 26496610]; TOLLIP (BioGRID) [PMID 33545068]; TOP3B (BioGRID) [PMID 34709727]; TPD52L2 (BioGRID) [PMID 35831314]; TRAPPC11 (HPRD) [PMID 15174051]; TRIM24 (BioGRID) [PMID 35803934]; TRIM25 (BioGRID) [PMID 29117863]; TRIM28 (BioGRID) [PMID 29955894]; TRIM67 (BioGRID) [PMID 36215168]; TRIM74 (BioGRID) [PMID 26186194]; TSC22D1 (HPRD) [PMID 15174051].
CNOT1 interacts with TTN (HPRD) [PMID 15174051]; TTPAL (HPRD) [PMID 15174051]; TTR (HPRD) [PMID 15174051]; TUBB3 (BioGRID) [PMID 29395067]; TWF1 (IntAct) [PMID 20360068]; TXNL1 (BioGRID) [PMID 29395067]; UBAP2L (BioGRID) [PMID 29395067]; UBTF (IntAct/BioGRID) [PMID 26496610]; UHMK1 (IntAct/BioGRID) [PMID 32707033]; UNK (BioGRID) [PMID 29395067]; USP14 (BioGRID) [PMID 30425250]; USP22 (IntAct/BioGRID) [PMID 19615732]; VCAM1 (IntAct) [PMID 22623428]; VIRMA (BioGRID) [PMID 29507755]; VPS33B (BioGRID) [PMID 29778605]; WDR76 (BioGRID) [PMID 27248496]; XPO1 (BioGRID) [PMID 26673895]; XRN1 (BioGRID) [PMID 29395067]; YTHDF1 (BioGRID) [PMID 29395067]; YTHDF2 (BioGRID) [PMID 29395067]; YTHDF3 (BioGRID) [PMID 29395067]; ZC3H7A (BioGRID) [PMID 29395067, 30995489]; ZC3HAV1 (BioGRID) [PMID 29395067]; ZDHHC5 (IntAct) [PMID 31402609]; ZFP36 (IntAct/DIP/BioGRID) [PMID 23644599, 29395067].
CNOT1 interacts with ZFP36L1 (IntAct) [PMID 36931259]; ZNF232 (HPRD) [PMID 15174051]; ZNF292 (HPRD) [PMID 15174051]; ZNF750 (BioGRID) [PMID 25228645]; ZRANB1 (BioGRID) [PMID 35944360]; ZYX (BioGRID) [PMID 34079125].
CNOT1 is affected by divalent metal cation (IntAct) [PMID 14681455, 19558367, 24121232, 31320642, 33138308]; magnesium(2+) (IntAct) [PMID 14681455, 19558367, 24121232, 31320642, 33138308].
CNOT1 is in a complex with CNOT10 (IntAct/CORUM) [PMID 14681455, 19558367, 23232451, 24121232, 31320642, 33138308]; CNOT11 (IntAct/CORUM) [PMID 14681455, 19558367, 23232451, 24121232, 31320642, 33138308]; CNOT2 (IntAct/CORUM) [PMID 14681455, 19558367, 23232451, 24121232, 31320642, 33138308]; CNOT3 (IntAct/CORUM) [PMID 14681455, 19558367, 23232451, 24121232, 31320642, 33138308]; CNOT4 (IntAct) [PMID 14681455, 19558367, 24121232, 31320642, 33138308]; CNOT6 (IntAct/CORUM) [PMID 14681455, 19558367, 23232451, 24121232, 31320642, 33138308]; CNOT6L (IntAct/CORUM) [PMID 14681455, 19558367, 23232451, 24121232, 31320642, 33138308]; CNOT7 (IntAct/CORUM) [PMID 14681455, 19558367, 23232451, 24121232, 31320642, 33138308]; CNOT8 (IntAct/CORUM) [PMID 14681455, 19558367, 24121232, 31320642, 33138308]; CNOT9 (IntAct/CORUM) [PMID 14681455, 19558367, 23232451, 24121232, 31320642, 33138308]; DDX6 (CORUM) [PMID 26489469]; EIF4ENIF1 (CORUM) [PMID 26489469]; TNKS1BP1 (IntAct/CORUM) [PMID 14681455, 19558367, 24121232, 31320642, 33138308].